Organism: Candida albicans SC5314
Source: Candida Genome Database phenotype annotations

Genes whose perturbation gives this phenotype (1):
- PMT1 (dolichyl-phosphate-mannose-protein mannosyltransferase): null, homozygous diploid, classical genetics PMID:9694829; null, heterozygous diploid, classical genetics PMID:9694829

Phenotype: resistance to chemicals: normal (methotrexate + sulfanilamide)
Parent terms: is a resistance to chemicals: normal
